Organism: Homo sapiens
Source: Harmonizome dataset Pathway Commons Protein-Protein Interactions
Set type: interacting protein
Association: protein-protein associations from low-throughput or high-throughput protein-protein interaction data
Measurement: association by data aggregation

Genes (656):
ABCF1 ABCF3 ACIN1 ACP2 ACTB ACTL6A ACTR1A ACTR2 ADNP ADNP2 AFG2A AFG2B AGL AHDC1 AHNAK ALDH3A2 ANAPC1 ANLN ANXA7 AP1B1 AP3B1 APBB1IP API5 APP AQR
ARAP1 ARCN1 ARF4 ARF5 ARFGEF2 ARHGEF1 ARHGEF2 ARID1A ATE1 ATM ATR ATRX AURKA AURKB BABAM1 BARD1 BAZ1A BCAS2 BCL7A BCL7C BCLAF1 BLM BRD8 BRIX1 BTAF1
BUB1 BUB1B BUB3 BZW1 BZW2 C2orf69 CALU CAND1 CAPG CAPZA1 CBX1 CBX3 CBX5 CCDC148 CCNB1 CCNT1 CCT2 CCT3 CCT4 CCT5 CCT6A CCT7 CCT8 CDC16 CDC23
CDC27 CDC5L CDC73 CDCA8 CDK1 CDK12 CDK3 CDK6 CDK9 CDKN2AIP CHAF1A CHAF1B CHAMP1 CHD1L CHD3 CHD4 CHD5 CHD7 CHD8 CHEK1 CHERP CKAP5 CLP1 CNOT1 COPA
COPB1 COPB2 COPG1 COPG2 COPS3 COPS5 COPS6 CPNE3 CPSF1 CPSF2 CPSF3 CPSF4 CPSF7 CREB1 CSE1L CSK CSTF3 CTNNA1 CTTN CUL1 DCTN1 DCTN2 DDX1 DDX17 DDX19A
DDX19B DDX21 DDX23 DDX39A DDX39B DDX3X DDX41 DDX42 DDX46 DDX5 DEPDC7 DHX15 DHX8 DHX9 DIAPH1 DIAPH3 DIDO1 DMAP1 DNAJA1 DNAJC13 DNM1L DNM2 DOCK1 DOCK2 DPF2
DRG1 DSN1 DSP DTNA DYNC1H1 DYNC1LI2 EBNA1BP2 EED EEF1A1 EEFSEC EFTUD2 EHD1 EHD4 EHMT1 EHMT2 EIF2S1 EIF2S2 EIF2S3 EIF3E EIF3G EIF3H EIF3I EIF3L EIF4A1 EIF4A3
EIF4G2 EIF5B ELAVL1 ENAH EPPK1 EPS8L2 ETF1 ETV6 EXOC1 EXOC2 EXOC3 EXOC4 EXOC5 EXOC7 EXOSC10 EXOSC6 FANCI FASN FAT1 FEN1 FERMT1 FHOD1 FIP1L1 FMN1 FUBP1
FUS FYTTD1 G3BP2 GATAD2A GATAD2B GCN1 GEMIN4 GNA14 GSDME GSPT1 GTF2I GTF3C1 GTF3C2 GTF3C3 GTF3C4 GTPBP4 GULP1 H2AC4 H2AC7 H2AZ2 H2BC3 H2BC7 H3-4 H4C6 HBS1L
HDAC1 HDAC2 HDLBP HELLS HEMGN HIP1R HIRA HLTF HNRNPA0 HNRNPA1 HNRNPA2B1 HNRNPA3 HNRNPAB HNRNPC HNRNPD HNRNPF HNRNPH1 HNRNPK HNRNPM HNRNPR HNRNPU HSP90AA1 HSP90AB1 HSP90B1 HSPA12A
HSPA5 HSPA8 HSPB1 HSPD1 HTATSF1 IK ILF2 ILF3 ILK INCENP INTS1 INTS12 INTS13 INTS3 IPO5 IPO8 IPO9 IQGAP1 KDM1A KHDRBS1 KIF11 KIF21A KIF27 KIF2C KIF4A
KIFBP KMT2D KPNA1 KPNA2 KPNA3 KPNA4 KPNB1 KTI12 LDLRAP1 LIMS1 LMNA LRIF1 LRRC40 LRRC47 LRWD1 LUC7L2 MAD1L1 MAD2L2 MAGED2 MAP2K2 MAP2K3 MAP2K7 MAP7D3 MATR3 MAU2
MBD3 MDC1 MDN1 MED4 METTL13 MIS12 MLH1 MLKL MORF4L1 MORF4L2 MRE11 MSH2 MSH6 MTA2 MVP MYH9 MYO15B NACC1 NARF NBN NCAPD2 NCAPG NCAPH NCOR1 NCOR2
NDC80 NELFB NELFCD NFIC NFYC NIBAN2 NINL NIPBL NLN NOLC1 NONO NR2C2 NR2F2 NR2F6 NSF NSL1 NSUN5 NUCLEOLIN NUDC NUF2 NUP153 NUP155 NUP37 OLA1 ORC2
ORC3 OXSR1 PABPC1 PABPN1 PAK1 PAK4 PARP4 PARVA PARVB PAXIP1 PBRM1 PCBP2 PCF11 PDCD6IP PDLIM7 PELP1 PFKM PFKP PGAM5 PHGDH PICALM PIK3R4 PKN2 PKP3 PLEC
PLK1 PLRG1 PMF1 PNN POLD1 POLE POLR1C POLR2A POLR2E POTEE PPP1CA PPP2CA PPP2CB PPP2R1A PPP2R1B PPP2R5A PPP2R5E PRKACA PRKAG1 PRKDC PRMT5 PRPF19 PRPF40A PRPF6 PRPF8
PRR14 PSMC1 PSMC2 PSMC3 PSMC4 PSMC5 PSMC6 PSMD1 PSMD11 PSMD12 PSMD13 PSMD2 PSMD3 PTBP1 PUF60 PUM2 PURA PWP1 RACGAP1 RAD18 RAD21 RAD50 RAE1 RALY RANBP2
RANGAP1 RBBP4 RBBP5 RBBP7 RBM10 RBM14 RBM15 RBM17 RBM39 RBM4 RBM45 RBMX RCN1 RCN2 RCOR1 RFC2 RFC3 RFC4 RFC5 RIF1 RING1 RIOK1 RLF RNF2 ROCK2
RPL12 RPL13 RPL19 RPL22 RPL23A RPL26 RPL26L1 RPL3 RPL31 RPL36 RPL4 RPL5 RPL7A RPL8 RPLP0 RPS14 RPS18 RPS19 RPS25 RPS3 RPS6KA4 RPS6KB2 RTCB RUVBL1 RUVBL2
SART1 SCAI SCYL2 SEC23B SEC31B SEH1L SENP7 SEPTIN7 SEPTIN9 SETX SF3A1 SF3A3 SF3B1 SF3B2 SF3B3 SF3B4 SFPQ SGO1 SHLD1 SHLD2 SHOC2 SHROOM3 SIRT7 SMARCA2 SMARCA4
SMARCA5 SMARCAD1 SMARCB1 SMARCC1 SMARCC2 SMARCD1 SMARCE1 SMC1A SMC2 SMC3 SMC4 SMCHD1 SMG6 SMN2 SND1 SNRNP200 SNRNP40 SNRNP70 SNRPB2 SNRPD3 SNUPN SNW1 SP1 SPTAN1 SPTBN1
SQSTM1 SRP19 SRP54 SRP68 SRP72 SRRM1 SRRM2 SRSF1 SRSF11 SRSF2 SRSF3 SRSF5 SRSF6 SRSF7 SSH1 STAG1 SUGT1 SUMO2 SUPT6H SUPV3L1 SUV39H1 SUV39H2 SUZ12 SYMPK SYNCRIP
TAF12 TAF9 TAOK1 TARDBP TBL1XR1 TCP1 THOC1 THOC2 THRAP3 TIAL1 TIMM50 TLN1 TMPO TOX4 TRAP1 TRIM28 TRIP12 TRIP13 TRUB1 TSG101 TTK TUBA1A TUBA3E TUBA4A TUBB
TUBB1 TUBB3 TUBB4B TUBG1 TUBGCP2 TUBGCP3 TUFM TUT4 TWF1 U2AF1 U2AF2 U2SURP UBA5 UBC UBE2M UBE2N UBE2Q1 UBL4A UCHL5 UNC45A UPF1 UPF2 USP39 USP48 VASP
VAV2 VIM VPS33B VRK1 WAPL WDR18 WDR33 WDR5 WIZ XPO6 XRCC6 XRN2 YBX3 YTHDC2 YY1 ZBED4 ZFP1 ZFP82 ZMYM3 ZMYM4 ZNF16 ZNF195 ZNF227 ZNF264 ZNF274
ZNF280D ZNF283 ZNF302 ZNF324 ZNF324B ZNF326 ZNF45 ZNF460 ZNF462 ZNF483 ZNF518A ZNF552 ZNF566 ZNF568 ZNF569 ZNF585A ZNF585B ZNF620 ZNF625 ZNF638 ZNF644 ZNF649 ZNF670 ZNF688 ZNF689
ZNF724 ZNF747 ZNF764 ZNF773 ZNF8 ZNF829

Gene set: POGZ
pogo transposable element with ZNF domain. The protein encoded by this gene appears to be a zinc finger protein containing a transposase domain at the C-terminus. This protein was found to interact with the transcription factor SP1 in a yeast two-hybrid system. Alternatively spliced transcript variants encoding distinct isoforms have been observed. [provided by RefSeq, Aug 2010] (NCBI Entrez Gene Database, 23126)
Link: http://www.ncbi.nlm.nih.gov/gene/23126
